Organism: Arabidopsis thaliana
Source: AGRIS AtRegNet (part 2 of 6)

DAP-seq targets, PMID 27203113, continued:
MSR1, AT1G78110, HDG1, NPH4, AT4G29310, AT3G05727, AT2G04840, AT5G05070, DEL3, VLN4, AT2G42390, AT2G42100, MIOX2, AT5G38192, AT4G19500, ARA-2, HB16, IAA33, ORP1C, AT4G18280, AT5G65380, AT1G19560, OPT8, AT3G30460, AT4G07470,
AT3G44262, LBD29, AT1G04780, AT3G51990, AT5G41670, AT2G43120, TCP10, NET1A, AT3G24060, TLP11, BIO1, AT5G58400, AT4G15710, AT2G16530, AT4G10060, ROT3, AT4G04925, AT1G26799, TRFL1, RLP20, AT5G53830, AT5G35340, AT3G20920, MYB29, AT2G16340,
VPS54, MLP165, AT2G03380, AT5G12260, ABCF1, VIP5, AT4G29240, ACLB-2, AT1G29080, scpl48, AT5G29029, CAX7, AT1G34300, ROPGEF5, AT4G06650, AT1G37162, AT2G35637, AT3G27025, ACO1, AT2G07460, LSH7, AT1G12010, BKI1, AT1G02813, DIR6,
AT2G19980, WRKY38, AT5G43670, UPL2, AT4G11790, AT2G37195, AT2G34800, HLS1, AT1G01990, SPS2F, AT3G05110, AT5G03500, AT1G56640, AT5G52065, AT1G28070, AT2G31100, AT3G56891, UBQ1, PRA7, DAD2, AT5G11760, HSP60-2, AT2G03955, AT5G54150, AT3G11780,
AT2G06580, AT3G42310, AT1G36650, BTS, ABI3, VRN5, AT3G45248, ZIP8, WUS, AT3G27770, AT1G26590, AT4G11213, TKI1, SWEETIE, RALFL10, AT3G30540, AT4G05160, AT5G36090, PK3, FAS1, SUVH6, AT1G30820, AT4G08867, AT1G51320, AT1G28135,
AT5G66670, FYD, AT4G29710, AT5G38310, COPT4, CBSX6, TCTP, CDS4, NIT3, AT2G41810, AT2G31981, CPK29, AT2G06040, AT5G45210, AT1G50970, AT2G37435, AT1G52460, AT4G12830, HSFA6B, AT4G03695, AT5G39995, GSTU4, AT4G06646, AT5G61190, AT1G70040,
AT5G44450, MIR2111b, RALFL32, AT5G54165, AT2G41312, AT2G18042, AT3G10116, AT4G01090, AT4G34220, AT5G38440, AT1G58265, MIA40, DHNAT2, AT2G02570, AT2G14045, AT2G14640, AT1G66110, AT1G66620, AT5G22560, AT5G58530, AT1G07128, FH6, AT3G24230, AT2G41910, tny,
AT5G48860, MC3, AT5G36130, AT5G57345, AT4G15053, AT1G70790, FAF1, AT3G27390, AT5G20858, AT1G17147, AT4G39360, AT1G22060, AT1G67620, PRHA, TH9, AT2G14830, AT1G77660, AT5G03090, AT3G60580, AT3G24255, AT5G63065, AT5G41810, AT3G60805, NF-YA8, AT1G12672,
AT2G05020, AT1G55200, AT1G64840, CCoAOMT1, AT5G60680, AT2G36295, AT3G43833, ATOEP16-2, AT5G14370, AT3G14800, AT5G65880, AT4G35820, DOG1, AT5G07360, HCD1, DWF4, SWEET17, AT2G18220, AT5G20885, AT2G13080, AT1G60760, GAUT15, AT1G78140, MEE34, AT3G45030,
AT4G25433, AT3G54925, ZFHD1, AT1G49475, AT2G27950, AT4G17612, AT1G13780, AT2G30020, AT5G15570, GATA4, GLR5, AT5G19100, AT2G07150, CIPK18, ABCG10, EXPA23, AT5G15820, AT3G15720, AT2G32280, AT2G07310, ELP6, AT1G43820, AT4G16444, TOPP3, AT5G55580,
AT3G62050, AT5G24450, HGL1, CAL, GSTU26, CNGC17, RHF2A, AT4G10865, AT2G44250, AT4G11350, AT5G11560, AT5G26250, AT5G56061, AT5G19640, RLK4, AT3G14395, AT4G35400, AT2G29810, ATAF2, AT3G26930, WDL1, AT1G31319, AT1G29100, EMF2, AT1G58400,
PTR2, ABCG40, MVP1, AT4G07454, U3B, AT5G15710, MOS4, AT5G55180, AT5G62510, AT3G57890, AT1G69250, SS2, AT1G20691, AT1G19400, AGC2-1, AT3G26110, SDG14, ATK4, AT3G13040, AT3G52870, AT5G45200, AT1G67050, AT1G15060, AT4G28890, U49.1,
AT5G16700, AT2G32905, AT1G32420, AT1G17820, EIL2, PLDGAMMA1, AT1G62310, AT2G05590, AT2G43871, AT2G07550, AT2G14810, GAI, AT5G11600, AT1G68330, AT1G36100, AT1G70870, CESA4, AT4G21950, AT5G44390, AT1G46120, TCH2, SCPL45, ABCG1, AT1G56270, AT1G52700,
scpl44, AT1G10300, AT5G39000, AT1G67300, AT1G78840, LTPG1, AT1G52615, AT1G56415, AT1G62950, SHA, ML5, ATG13, AT1G61320, UMAMIT38, AT5G35341, AT5G65580, AT4G03876, AT3G13227, AT2G12290, AT1G36130, AT1G79060, AT1G09812, AT1G11660, GIP1, AT3G11000,
PERK4, AT1G47430, AT5G24650, AT1G13608, AT3G03770, AT3G25210, AT5G66310, AT1G36622, AT1G26410, AT4G01595, UGT72E1, AT5G45220, LEA18, EX2, AT1G55035, AT3G13590, AT3G27590, AT5G28670, KP1, AT5G17470, CPK23, PUB45, AT2G23060, ATHXK4, AT1G78820,
AT2G07520, AT5G21125, GulLO3, AT1G47606, AT5G24316, AT2G18580, AT4G06644, MYB14, ATPMEPCRB, AUG2, MYB67, AT5G17130, AT3G23320, WAKL1, ACA2, AT1G60590, AT5G49790, AT5G01710, AT3G13980, AT2G37990, GSTU12, GTE6, AT5G20880, AT2G40390, RXF12,
AT2G20100, TPS10, AT4G33180, AT5G37880, AT3G51110, AT4G22214, XTH6, AT4G16530, AT5G27345, AT3G06620, AT1G27120, AT3G33058, MKK7, AT3G27140, ERF53, HAK5, PGL4, OCT4, IVD, AT2G02880, AT3G06130, GATL6, AT4G08878, PEP7, UNE7,
AT4G25386, AT5G06280, AT4G25835, UMAMIT14, AT2G39560, LURE1.1, AT3G59130, AT1G71320, AT3G55390, AAP7, AT5G10050, ARV1, AT3G56277, AT3G24780, EMB3141, AT1G76110, CYCP4;3, AT2G13623, AT1G22600, AT4G37080, ATCOAE, FUM2, ZPR3, AT4G30350, AT5G12350,
AT5G47900, LCR76, AT3G03680, AT4G29905, AT4G37220, AT3G29570, XTH18, AT3G33148, UMAMIT17, AT5G40830, PIFI, TFIIS, AT3G12930, AT4G07869, ESR1, AT3G27800, AT4G12280, AT3G20160, MEMB11, ATCSLA15, EC1.4, AT1G32260, AT2G19200, AT5G57120, AT3G50340,
AT3G57000, PYD4, AT2G20597, CSLD4, AT1G29740, AGL92, AT3G58730, HCF109, AT1G02610, AT2G07090, AT5G28996, AT1G04000, AT4G07031, AT5G35116, AT1G78450, AT4G03723, TIM8, NCED6, AT2G02520, MTO1, AT3G20900, OFP13, AT1G51040, AT2G38390, AT4G32750,
AT5G24775, AT2G46780, AT5G38750, PME1, AT4G28405, AT3G32990, AT1G35940, AT1G06148, AT2G22955, RLP42, AT3G15115, AT1G42450, ABCG4, ST4A, UMAMIT19, AT2G20560, AT2G05510, AT1G58602, AT1G20405, AT3G12850, AT1G51480, AT3G09510, AT3G59870, AT1G34320, ATERDJ2A,
AT3G45070, AT5G27965, AT1G32140, IRT2, AT3G50880, AT1G62420, AT1G42515, NAC045, HOL1, SNOR108, AT1G36680, AT4G04313, AS2, AT2G40130, AT3G50800, AT3G60260, AT2G36325, MAP3KA, AT5G26617, AT3G16180, AT4G19180, AT5G35535, SERAT2;2, CYP710A2, AT3G57070,
BIP1, AT5G42410, ATSERAT3;1, AT3G44091, YUC10, AT4G23680, AT3G47590, ARF21, TSA1, AT2G26200, SLAH3, AT5G65820, AT5G58390, AT2G11400, AT2G04540, AT2G04180, AT5G28560, LCR54, AT1G64295, AT1G27285, AT1G64340, MRU1, AT5G18980, AT2G13190, AT4G06535,
AT1G73740, RAD51C, ADF3, APX1, AT5G61750, THE1, AT1G61900, AT4G02485, AT5G56240, AT5G51490, MIR169g, PSS1, AT5G53144, CYP77A4, FKBP12, RALFL27, CCR2, VDAC2, GEX3, AT2G01560, AT1G26350, AT5G22794, AT5G26890, AT4G08025, AT3G09000,
AT1G55830, AT5G57340, QRT2, AT5G01430, ICME-LIKE2, AT5G04347, ERD2, AT1G21380, AT3G26920, MIR169b, CYP702A7P, AT1G77160, AT2G07020, AT2G18969, AT3G06990, RLP46, AT2G16990, AT3G56230, VGT1, eIFiso4G2, AT2G23360, AT4G15690, VRN2, AT2G05760, AT2G23142,
AT2G41270, LCR69, AT5G41320, AT4G20840, HR4, AT5G50830, AT5G03020, SRS5, AT1G11120, AT5G12940, BXL2, MYB84, AT1G54450, AT1G11110, MYB72, LPP4, AT1G74870, MLO11, AT3G25910, ABCI18, AT4G26310, FUT3, UGT75B2, MYB77, ASML2,
AT1G77530, AT4G28780, ERF5, AT1G73200, AT5G23700, AT5G02690, ARR6, AT1G33925, SPL14, AGL8, AT4G11450, AT4G35850, CIPK19, AT2G23440, AT1G68410, AT3G06125, AT1G01073, TBL39, AT1G30700, AT2G31945, AT4G29090, AT1G51830, MKS1, AT3G10970, AT3G02480,
AT5G35348, AT1G54035, AT1G43310, AT5G64030, PRA1.B4, AT3G42472, AT2G30230, AT1G58040, AT1G35590, AT5G43560, FLP, AT5G05025, AT5G45640, AT3G17190, AT2G38990, BRS1, ACHT5, AT5G45840, AT5G09672, AT3G47200, AT4G34960, GPX6, AT1G63295, AT1G67200, AT1G71870,
AT1G12490, ATOZI1, AT1G52857, SIS3, AT1G26190, ORP2A, AT3G18940, AT3G15470, AT1G19960, AT5G25210, GSTU16, GIK, AT1G14390, GAMT2, PDF1.5, AT1G23950, PCN, SPT42, AT5G44582, AT1G55450, CYP705A3, IAA31, WRKY71, AT2G46250, AT5G10235,
AT4G02540, AT1G58420, AT5G16520, AT4G17800, UNE10, AT2G21180, AT5G35336, AT2G04036, AT5G28750, AT3G30150, SK15, AT4G29600, PEN2, AT5G30390, AT5G44830, AT5G26805, AT5G45310, AT3G28780, AT2G42885, AT1G67640, AT5G55780, AT2G24030, AT3G59480, AT1G19540, AT2G44030,
KT2/3, ROXY2, AT3G43550, ZAT11, AT1G33612, AGL44, BAP1, SIS, MIR164b, UVR3, GATL7, PAP5, SRFR1, AGO10, LUL4, AT4G04077, FSD1, ML2, PIPK10, AT4G18870, AT5G11910, AT4G05497, HIS1-3, AT4G10895, MAPKKK18,
GB2, AT5G60460, AT4G37530, AT4G06568, AT5G28500, GLK2, PFK1, ZPR4, AT1G47465, ADR1, ABCI21, BBX8, CLL1, AT1G26773, AT5G53500, AT4G17765, CAT1, SWEET9, AT2G11005, AT3G22160, AT5G23160, AT4G14050, FLA5, AT1G49330, AT2G14950,
AT2G21100, AT4G19740, AT2G15220, 4CL5, AT4G12100, NATA1, TET15, ERS2, AT3G25970, PHF1, AT2G25510, QUA3, AT5G32072, AT4G37235, AT3G23370, AT1G68180, VAR3, AT2G43371, AT3G44710, AT2G17150, AT1G31710, SWN, PAP26, AT4G13960, AT5G44660,
BGAL4, AT2G23960, AT3G15300, AT-HF, AT1G60200, AT1G52100, DiT2.2, G3Pp1, AT2G11440, AGL78, RPA70C, PUB39, AT1G19840, AT3G42390, AT1G43665, NAP, ECA3, AT2G28085, AT3G46800, AT4G38310, AT1G35770, FIO1, AT1G61353, HEC1, AT1G30945,
ARV2, BR6OX1, SADHU9-1, PGSIP1, AT5G16300, CW14, AT1G20820, AT4G11642, AT1G12340, AT2G24350, AT5G19340, AT4G32378, NFU3, AT4G14780, AT2G02060, UBC37, AT5G49465, RABA1e, AT1G76910, AT1G62500, ATCES1, AT3G05990, SBH1, PDLP3, AT3G30859,
AT4G02750, PFI, AT5G23380, PUM11, AT4G34690, AT1G27110, AT1G49850, AT1G62421, AT1G15757, AT5G51580, AT5G35570, SS3, CXE18, PPa4, DOT5, AT1G47780, AT2G06906, PRF1, NF-YA2, BGL2, RUP1, AT2G06910, ARGAH2, BPC3, ESC,
LCR13, AT1G02630, ATSIK, MYB40, AT4G21902, AT5G24557, AT4G37920, SULTR3;4, AT2G42990, AT4G12670, CPK7, MIR173, AT5G37280, AT2G05025, ACHT4, AT2G16730, MYB30, AT4G20830, AT5G27095, AT3G25495, AT5G35540, AT1G04171, AT3G19870, ATPI4K ALPHA, AT1G37030,
TBL43, AT1G61685, AT5G19730, AT4G01985, AT1G69680, PUM12, AGT2, AT3G20150, SGR5, AT3G59610, BBX19, LBD26, AT4G06636, AT1G29630, NUDX25, AT5G49090, LBD9, PERK2, IOS1, MIR156c, AT3G56870, AT3G50050, PDF2.5, AT3G30250, AT1G13340,
AT2G45161, AT5G37351, PYL1, AT1G22440, AT1G08985, AT3G44760, AT5G54220, AT2G09970, AGD9, AT4G05475, NGA3, AT1G12030, AT3G24542, MDP40, RFNR2, CYP71B14, AT3G10310, GDU7, AT2G07590, AT2G34480, EDA6, AT2G10760, AT1G52710, AT1G47595, AT4G08692,
ACA1, ACT11, AT5G14980, HB2, AT1G52565, AT3G46680, AT3G45540, ASP3, AT4G28940, AT3G03855, AlaAT1, EPC1, AT2G07070, AT1G10730, SUS1, AT1G66020, NAC1, TCP11, AT5G18940, AT2G11820, AT5G06700, AT3G29252, AT2G23780, AT1G63640, ABCB27,
AT4G39900, AT1G28395, CDPK9, AT1G04660, AT3G53360, cPT8, AT4G19430, AK-HSDH II, AT1G61960, AT1G35035, SUS3, AT1G15090, ACAT2, NPY3, AT5G37930, AGL62, AT1G35420, ACA10, ACT1, MOD1, AT1G41870, AT2G42030, AT3G43050, MIR829, MAPKKK14,
XERICO, AT1G76880, AT1G69800, AT5G30460, AT1G35186, AT3G43835, AT2G16710, GGT2, DND1, AT5G19170, AT3G32917, PIT1, MIR158b, AT5G62720, VSR1, AT1G76720, STY46, AT1G26380, CLE22, AT5G10210, AT4G10620, GPT2, AT1G80325, AT2G01840, AT5G17280,
KAT3, AT5G35339, MAD1, AT5G35425, WRKY40, GAE2, BLH8, HB6, MENG, APL2, AT4G16460, AT4G04460, AT3G29785, AT1G03700, AT1G50930, AT3G16895, AT4G28480, AT1G68400, AT3G59170, AT3G42794, AT4G20080, AT4G14548, GDPD2, AT5G22090, AT4G02480,
DCF, AT1G60970, SVL2, AT5G12010, NSH5, IAA10, VSR5, AT1G22190, AT1G65010, AT4G04692, AGL49, TBL26, CNBT1, AT3G23633, AT1G64150, AT1G42600, AT1G81020, AT3G20350, AT5G45240, AT5G27160, STP4, AT5G40810, AT5G24260, CYP79A2, AT4G22760,
AT1G76994, CLE17, AT1G19410, AT4G03570, AT2G06390, AT4G12432, ABR1, NHL3, AT3G27870, RVE2, GN, AT1G24220, AT3G16851, AT3G18560, AT3G07400, UGT72E3, AT3G24120, LCR82, AGL36, AT3G52260, MYB85, SNC1, CYCA3;3, AT2G01510, AT5G50170,
AT4G26180, AT5G25310, MYB47, AT4G17240, AT2G38790, RS40, SQP2, AT3G43726, AT2G17787, AT4G10465, NAC067, AT5G12890, AT4G01575, AT5G04830, TT1, AT1G35625, SCPL34, CYP715A1, PHB6, VEP1, AT1G10455, AT2G34655, AT4G12450, AT5G35995, PAB2,
4CL3, MUM4, GILT, AT5G28200, AT2G12640, AT1G42460, RALFL11, AT2G24700, IMPA-1, IDD2, HVT1, DA1, AT4G29020, AT1G02360, AT2G06296, AT3G47021, CYCP3;2, AT1G28375, AT1G14220, AT1G63750, UGE3, DME, PUCHI, PDX2, AT4G00005,
AT3G60520, AT5G14480, AT1G76630, AT4G17430, AT5G20000, AT4G21640, AT3G17160, AT1G49580, AT2G14605, AT3G11600, AT5G38790, AT5G16160, BSK1, CYP71B23, AT5G60470, BBX15, AT1G22630, AT5G28605, PLL1, AT5G15560, AT5G35250, AT3G43850, AT5G19250, FIP37, AT1G30790,
AT1G68220, CYP71A16, FEZ, IAMT1, AT1G24148, AT2G16080, OS9, AT1G21000, MPK16, AT3G05940, AT1G26761, ROPGEF13, CCP1, AT5G32690, AT1G03280, AT3G13686, MYB36, AT1G77765, AT3G50780, GSTU21, AT5G35118, AT3G47330, AT5G37610, AT5G57126, IPS1,
AT3G33166, AT2G38380, AT4G02325, AT4G35870, AT1G25230, AT1G26460, AT4G23970, AT1G01300, SDG11, AT4G31320, AT1G80320, AT5G51812, AT5G52882, AT2G12390, ABCB1, AT5G19890, AT1G03070, CYP708A1, AT4G23740, AT4G05030, AT5G38610, AT4G14980, AT5G05960, INVH, AT2G41200,
TOZ, NRT2:1, AT1G59570, AT4G11175, XTH17, ASG8, AT3G11350, AT2G38920, AT3G11370, FIS1B, AT5G66330, MPK20, DFL1, AT1G58460, scpl46, AT5G28960, AT2G24625, AT4G00070, PnsL1, CYP86A4, AT3G24506, AT4G11180, POK1, AT2G36026, AT3G07810,
AT3G57030, AT1G14580, AT2G05320, AT5G59990, AT5G41390, LHCB4.1, LLG3, AT2G28720, MYB64, RIN13, ZIP5, AT4G03923, GH9C3, ATMAP4K ALPHA1, AT2G12557, RR21, AT1G55140, ADPG1, RABB1a, AT1G44790, AT4G22630, CCL, SKP2B, pPLAIIIbeta, ALMT9,
AT1G35537, AT5G34780, AT2G33390, AT2G44430, AT1G49715, AT5G39960, TRA2, GME, AT1G60420, LCR37, AT1G50732, LSH6, AT5G17440, GUS3, D6PK, AT4G16695, AT1G77520, AT3G32205, ASP4, AT5G32610, LCR8, SUP, AT2G40995, AT3G28193, AT1G15772,
AT3G30852, AT2G21570, AT4G26485, AT5G17360, AT4G32605, AT5G38080, AT5G13590, PIL2, AT5G40680, FP3, AT5G42610, AT2G18360, CSLC5, HUB2, AT4G15390, UXS6, AT5G22920, AT3G59070, PAP7, AT1G05170, AT3G13140, NUDX1, AT1G19500, ARFA1D, AT5G16567,
AT4G04693, TPS04, AT2G31005, AT5G22150, NAC6, CAC2, AT5G52650, AT4G20000, AT2G29800, RALFL14, ULP1D, AT3G16700, AT3G42542, CPK25, AT1G72410, AT1G37080, ADS2, AT1G72760, AT2G12880, AT3G06310, AT5G64130, TOPP7, AT2G30890, HHP1, AT1G22120,
AT2G13590, AT1G63490, AT5G37590, AT3G45555, AT5G13250, AT3G26390, HIT3, ANL2, AT3G23530, GAE3, QWRF2, UMAMIT25, AT1G58245, AT4G09620, AT4G09830, EXPA4, AT3G29791, AT2G31080, RHM3, AT5G18650, MBD13, AT2G22930, AT3G21215, DNF, AT3G10130,
TBL38, AT1G36105, AXS1, AT1G42620, CYP86A7, AT5G33436, AT4G38052, RKD2, SEU, AT2G33160, AT1G73885, AT4G19770, AT3G52580, AT1G24430, AT5G08139, TIP2, AT3G46380, AT2G37610, NPGR2, NQR, HA2, LCR41, AT3G29639, GDU3, AT4G11355,
AT4G05280, RALFL13, DBP1, AT5G24510, AT4G17830, HSP1, AT2G10520, AT1G43765, AT5G37072, ADH1, AT2G17050, FLS3, AT4G39170, FBS2, AT2G21840, SCRL6, AT3G05975, AT5G27370, AT5G18510, AT1G12100, AT5G46195, AT3G52030, AT3G43402, AT1G27850, AT4G08038,
AT3G56060, AT5G34840, GASA3, AT1G43980, AT5G15190, AT4G10820, AT1G22550, AT5G47980, AT5G16340, AT4G22640, AT3G33011, CSLG1, AT1G68780, AT2G20410, AT4G09060, DGL1, AT4G12540, APC4, SHN2, AT1G36732, AT5G28700, LHCB3, AT5G36200, AT3G05730, AT3G06090,
AT3G53040, AT4G09420, VAMP728, AT3G23850, LRE, COPT1, AT2G44510, GAD2, AT1G42698, AT5G03580, AT5G22792, AT2G10600, AT1G51090, CPD, AT5G66260, AT3G44000, CNX2, AT5G37950, ALY2, AT5G48175, TPS03, AT2G03740, AT1G63420, AT3G01430, DEG14,
AT5G15120, APK2B, EMB1135, SYNC1, PAB1, AT5G61865, PP2-A4, AT5G28655, PROT2, AT2G01900, HVA22D, AT4G25670, AT3G44970, AT5G44973, CR88, AT5G34868, AT2G31425, AT2G15930, PIP1A, HCF164, AT1G45207, EXPB4, CYP71B2, DGK5, AT3G13160,
AT3G61200, TBL24, PPC3, AT3G43425, AT4G13996, LHCB2.1, AT1G67148, AT4G08115, AT3G47341, AT3G29000, POLD4, AT1G52750, PRA1.F4, AT3G44820, NAC066, AT3G32029, AT2G43880, AT5G63930, XTH30, MIR845b, CYP94B1, AT2G22155, AT5G37360, AT3G42110, PGN,
AT5G03345, AT4G13230, AT4G07430, AT4G28440, AT4G09630, AT2G23840, AT2G35070, AT1G30660, AT3G27490, AT4G08033, AT1G65875, AT3G27329, NRPB4, AT2G04925, AT1G69140, AT4G33420, AT3G46382, PAO4, AT1G63210, FIM5, AT3G22072, AT1G56610, TRX5, AT1G76510, DMR6,
ABCC12, AT4G23110, MRN1, AT1G65541, AT1G17665, AT3G20800, RR12, LGT5, AT5G03668, AT2G16030, AT2G04033, AT3G10980, CSN6A, AT1G66420, AT2G03250, PUB22, PMT5, AT3G55240, OBP4, AT3G46901, AT1G29670, AT5G18407, AT1G75163, AT1G75740, AT1G29120,
SAMDC, AT1G49350, AT1G71070, AT2G24693, LCR29, ARG1, AT5G54930, PGRL1B, AT3G55940, ARO4, PK1B, AT1G18560, AT1G26290, AT1G51810, ERF13, AT5G41620, CLT3, AT5G23903, AT5G22990, GAUT6, AT3G16310, MAF3, AT3G28670, AT3G55170, ATXR5,
TKPR2, GH3.17, AT1G30310, AT1G02480, AT5G32619, AT5G62420, GH9B12, MS1, AT1G30830, AT5G42350, AT1G54730, PSBQ-2, AT1G09440, AT2G44925, MEE57, PKS1, PGSIP3, AT2G10256, MYB42, AT5G62620, GP ALPHA 1, AT1G76810, AT1G19830, AT2G38905, AT5G41630,
AT1G60010, BNQ2, U6acat, AT4G37553, AT5G12850, AT3G26050, AT2G06860, VIM3, EDA18, AT5G04550, ATL6, AT5G05450, AT1G74360, OTP82, AT5G38096, AT1G26771, AT3G01890, AT5G32522, HTH, AT5G27510, AT5G42955, GDAP1, AT3G18460, AT2G15560, AT5G07820,
AT5G65400, AT3G42930, AT2G33640, AT5G38840, LOG2, GPAT8, IDL5, AT4G02860, XYP2, AT1G30990, AT1G50603, AT5G65535, AT1G71690, AT1G62030, SADHU8-1, UXS5, BBD1, MIR825, AT5G41290, AT5G11420, AT5G57610, PWD, GLN1;5, FOLB1, NRT2.3,
PEN1, AT1G23350, AT5G46910, AT2G12780, AT5G61720, AT3G24510, AT1G47765, CPSRP54, AT1G61920, AT4G29035, AT3G15690, SUC2, MUR4, GC6, AT3G60910, AT2G28010, AT3G26100, AT4G10530, CYCD6;1, AtMYB103, AT4G38870, AT3G14820, DRIP2, AT2G33220, AT4G22770,
AT3G42650, PDIL1-4, AT5G45960, AT3G45080, EXPA22, CKX3, AT2G39240, PUM25, TDP1, GA1, RSH3, EDA31, AT5G51260, DOT1, DRP3A, AT3G43990, AT3G20590, TRM10, JAL33, AT5G32563, AT4G20250, AT5G55050, GSL12, AT4G00940, STI,
RTV1, AT4G24170, AT3G22850, AT5G63740, AT3G25700, AT5G55855, CCT, SAD1, AT4G21020, AT3G04210, AT4G08200, AT2G20720, AT1G08230, AT4G14730, AT3G48120, CLH2, AT5G67411, AT2G28671, AT4G32290, NAC2, MIR172e, AT5G37940, SSL1, AT1G29950, AT2G36860,
AT5G16990, DELTA-VPE, SULTR3;1, ATL8, AT3G06450, AT1G36450, AT5G67540, SCRL5, CYP71B20, AT4G07770, HCS1, LP1, AT1G31772, CKI1, REF6, BIP3, AT5G42895, BRL3, AT1G78030, AT1G20530, MLP-300B, ACS4, AT1G52350, AT5G48980, AT2G46493,
DPB, CP29, DTX1, AGL13, UMAMIT29, AT5G26360, AT3G59590, AT4G14368, PBS2, AT5G63710, AT1G76830, CPK13, AT1G32860, RTNLB13, EXPA9, AT3G30724, UGE1, AT5G26960, AT1G07650, PMEI1, NET3A, AT5G61660, AT1G47520, AT3G19390, CYP71,
SPD1, AT5G35926, EMB2820, KNAT6, AT3G25727, TUB2, AT4G27657, AT1G25886, AT5G25500, EML2, AT2G32240, AT2G35820, AT4G13440, AT1G78750, MBP1, FAR7, AT5G52815, AT1G48325, LCR34, AT2G47720, APX5, AT3G13350, AT3G25090, AT1G76230, TLP2,
AT1G42420, AT4G07340, KCO6, NAP12, AT3G53611, AT1G33100, AT1G33785, AT1G61350, MYB108, AT3G51057, AT3G47380, TBL10, AT1G32740, AT3G43528, AT5G21130, AT3G47480, AT4G21500, AT1G76892, AT4G23490, AT2G13410, AT3G21920, TAS3b, AT4G07390, GLR1.4, AT5G06470,
AT5G37430, ATMAP65-6, AT4G21366, UGT73C2, At17.1, AT3G30742, ZIP3, AT4G12500, ESL1, AT1G18120, AT3G10595, AT5G54870, AT5G50100, AT4G09890, AT1G52315, BAC2, AT5G32678, AT5G59050, AT1G64420, SNOR77, QUA1, AT4G11770, AT5G34830, AT1G35663, PE11,
AT3G60961, BGLU46, AT1G32670, AT4G11030, AT5G37750, MIR390a, AT5G08650, BEH2, AT1G02070, CSY5, CDL1, AT1G14710, AT1G21440, AT1G77790, AT2G12760, RFR1, AT5G01910, AT2G45820, AT1G77780, AGL95, AT3G27416, AT1G22040, AT1G24733, DSEL, ACS7,
AT1G43050, AT5G61710, AT3G05980, AT1G21864, MAP1B, AXS2, AT4G29103, BCAT4, CYCP4;2, AT5G19485, UCH2, AL7, AT2G12475, AT4G06616, NAC095, AT3G06778, AT5G52020, AT4G08555, MYB21, AT4G24130, CAD1, UBC9, AT2G20110, AT5G40460, GSTU6,
AT1G64710, AT3G55670, PIL1, AT4G22320, AT3G27990, AT3G30170, AT1G32930, AT2G04770, TRM9, AT5G34500, DER1, AT3G02890, AT2G24791, AT3G12460, AT2G24170, AT2G04795, AT4G08540, Prx37, NF-YB1, AT1G77680, AT1G55380, AT1G44478, AT5G26690, CYP71B36, AT4G22235,
AT1G59722, AT5G52410, bZIP6, AT2G01667, AT2G05910, AT5G42570, AT3G08943, SCPL32, AT3G54930, SNG1, AT5G40900, PGL5, AT4G32020, AT5G64250, AT2G37950, AT1G64830, AIM1, RLM3, AT4G36700, AT4G18150, AT1G29850, AT2G46300, AT1G19330, CML23, LUL1,
CBSX5, AT1G79420, ATCSLA09, AT1G36190, AT1G64250, AIRP2, DCP2, LCR23, AT5G35575, AT5G46200, SKS6, AT3G43270, APC10, CYP96A4, AT3G44740, AT3G49930, AT1G28630, PRA1.B2, ADF9, AT1G35210, AT2G21390, LSH9, AT5G53770, OCT1, AT2G03932,
SCN1, CYP81D6, AT4G21363, MLO9, CCT2, AT2G06045, ANN6, CDS5, AT1G31050, Cand3, BLH5, AT1G45010, AT1G34792, AT4G23930, LUG, AT4G02490, VGDH2, AT3G07000, CYP707A3, AT4G32460, PG1, KCS8, AT1G52343, AT1G63250, AT2G12680,
AAE7, AT5G28410, AT1G06149, AT3G61920, LEC1, AT2G28330, AT5G60380, INT1, YY1, AT5G36296, AT2G43240, AT5G32037, AT1G02391, AT2G04810, CYP705A2, AMT1;2, AT4G32230, MT1A, AT5G60978, AT1G79720, AT3G04840, AT2G36500, AT5G35950, AT3G10526, BAG3,
AT2G34080, AT1G34041, AT5G07215, HYL1, AT1G67510, LGT8, AT4G06537, AT4G29580, AT3G14431, AGP4, MPK17, UGT73C6, AT2G10870, AT5G29708, AT2G12646, AT3G09280, BFN1, AT5G19030, Cand8, AT3G62110, VAMP724, MYB109, BGAL14, NF-YC10, AT5G50345,
AT5G35480, AT5G23170, AT4G13710, AT5G57391, SCRL26, CHR40, PSY, ABCG20, IAA13, AT3G06770, AT3G15530, PR5K, AT3G25680, AT3G27450, AT5G40590, AT3G61480, AT2G41130, AT3G42798, NADP-ME2, SWEET8, EIL3, MAG2, AT5G50010, iqd9, AT3G62370,
AT2G23270, GAE5, LBD25, AT3G30730, AT1G64610, ABCC7, AT1G28002, HRB1, AT3G28705, AT2G19060, AT3G05620, UGT78D1, scpl4, AT5G12910, LPPgamma, DRT100, AT3G43320, AT3G48209, AT1G47790, AT2G01050, AT1G63950, AT4G02310, AT2G34700, AT2G37035, AT1G47265,
AT5G54375, AT4G36010, AT1G49840, TO2, AT4G18060, PFT1, TKL, AT5G39730, ABCB22, HPR3, AT1G70680, RABH1e, MURE, AT2G23834, AT5G53750, LCR45, AT5G04730, AT1G34330, COPT3, AT3G26855, AT5G53720, NPC3, AT1G61230, AT3G57830, MSI3,
TPS13, AT3G29725, AT3G52765, AT5G43175, AT5G44680, AT3G58430, AT4G14060, AT2G47210, AT4G01280, AT4G14320, AT5G35608, AT5G22870, AP1, GolS1, AT2G12730, AT5G28845, AT2G21172, AT1G49980, AT1G72070, AT1G23220, SNL3, TPPF, AT2G24560, TUB1, AT5G36226,
AHP2, RLP4, AT2G06660, AT5G06330, AT1G36990, AT1G29770, ATCS, AT2G05640, PME44, AT4G16215, AT5G07400, VPS34, AT5G22044, WRKY15, GS2, AT1G27671, AT3G57680, NAC074, CHX15, LBD23, AT4G12850, PYL11, AT2G07395, AT1G14780, CYSC1,
Kin3, AT5G28550, AT1G44835, MP, AT3G49744, ALDH10A9, XTH4, SWEET10, AT2G04490, ACD11, SDG4, AT1G33380, AT5G37474, NPQ4, AT3G05770, ATCRT1, AT2G32910, AT1G02210, AT4G10080, CYP94B3, GolS3, AT4G27280, 5PTASE13, MSP2, AT1G71200,
AT1G29530, AT3G28520, FH4, AT4G02120, TLP18.3, IRX9, AR401, AT1G72580, WRKY51, LCR58, AT4G35240, AT4G10890, AT1G58643, AT2G46550, AT1G42736, HSD5, AT1G45256, CYP71B25, AT2G10740, AT2G21920, AT5G44565, AT1G69550, AT3G24460, AT4G08485, SC3,
AT1G33440, AT3G26747, AT5G18420, HSFB2A, AT1G21530, AT1G65810, AT5G42677, AT4G28000, HDA6, DAR7, AT1G29195, AT1G75920, MYB11, AT5G35207, AT3G05440, UGE2, AT2G44940, FOLB3, SBT4.12, AT5G38200, AT3G42860, AT2G28360, AT2G37670, AT4G24300, AT3G45900,
AT4G35080, AT4G25940, TLP5, AT3G42570, AT1G20550, AT5G28672, FLA7, AT4G11730, NMT2, AT2G05920, AT4G36660, AT1G14940, BLH2, AT3G51150, XPL1, AT3G55230, AT2G23230, emb1273, AT5G03406, AT3G49710, WRKY17, CAT7, BZIP25, AT5G02160, AT1G37040,
ACA9, AT4G16910, AT1G56030, GGPS2, AT5G38030, AT5G35698, AT2G15025, CYP71B37, ENODL1, REN1, CSY3, KING1, AT4G16830, AT3G18535, AT4G06548, AT5G20430, AT5G14390, AT1G11370, AT1G63810, AT1G52950, AT3G31365, AT4G08170, SEC3B, AT1G78250, MLO3,
AT5G16220, BCA3, AT5G45030, AT1G72200, AT1G77885, AT2G47280, AT4G22870, AT3G25080, AT4G19920, SPT16, AT4G07990, AT5G14880, GSO1, AT4G15165, AT3G30885, MUB6, AT5G02640, AT4G36000, AT2G27775, AT3G49550, AT5G14410, AT2G20280, VIM1, AT2G36700, AT3G02610,
AT3G51180, PP2C74, AT1G70780, AT1G63040, RPA1A, AT3G29175, ATK3, MES11, MIR169f, MIOX5, AT4G02250, 3BETAHSD/D2, LCR71, PAB5, AT2G14550, WRKY56, AT5G28235, MYB34, YSL3, AT5G10990, MC6, CAM8, MKP1, DIM1A, AT5G48790,
AT2G22070, AT3G14380, AT4G31230, AT1G73550, AT2G05150, AT4G08645, AT2G10800, KCS12, ATML1, AT3G51930, LCR72, AT1G03220, NF-YB2, AT5G25970, AT3G17710, AT5G46900, AT4G21630, ELI3-2, AT3G12510, AT5G03060, MAPKKK16, WRKY31, AT3G32240, HDS, AT2G02720,
AUG3, TTL3, AT3G58580, AT3G16680, AT2G46420, AT5G59490, AT2G32430, AT3G31430, AT3G56780, AT2G35605, HXK1, AT2G13335, AT2G19582, AT1G57780, AT1G76870, AT5G63180, NTRA, AT5G44260, AT4G08240, RPL18, AT3G44171, AT4G21580, AT3G55677, AT3G44274, AT4G23432,
EXPA8, AT3G29220, QWRF8, AT5G11650, AT1G08280, TT5, UBC26, AT3G16555, MYC4, WAVE2, CLV3, AT4G02830, AT1G21200, ROPGEF4, MEE16, AT4G22650, UBC14, AT2G44175, AT1G36690, AT1G35630, ASD2, AT2G10460, AT4G09647, AO, PFD5,
AT2G37220, PIN1, PAB8, RPL21C, AT3G26140, GH9B14, AT4G29690, QWRF4, ABA4, PDS3, AT1G40093, AT5G60190, AT2G21420, AT2G34100, AT3G43870, AT3G14480, AT2G45720, AT5G02580, AT4G18250, WRKY36, AT4G09580, PHT1;9, AT2G20605, AT2G39860, AT5G43800

Transcription factor: HB23 (AT5G39760)
